Organism: Homo sapiens
Source: DoRothEA
Confidence scale: A (highest, curated) to E (lowest, predicted from motifs or co-expression)

Confidence C, positive mode of regulation (51):
AP1B1, ARHGEF3, COQ8B, DAAM1, EGLN3, EPS15L1, ERCC1, ETS1, FOXO3, FOXP1, GSTP1, HIVEP2, IFRD1, IL2, ITPKB, JMJD1C, KCTD20, KLHL21, LBR, LRRK2, MAFG, MGAT5, MYBPC1, OSBPL10, PLXND1,
PRDM10, PRDM2, PSAP, PURB, RASAL3, RASSF2, RFFL, RGS3, RIPOR2, RP1, SEMA4D, SIAH2, SLC16A6, SLC6A6, SLC7A7, SNX25, SQSTM1, SWAP70, TBK1, TCF4, TEX19, TMSB4X, TNFSF9, TUBA4A, TXLNB,
ZHX2

Transcription factor: BACH2 (BACH transcriptional regulator 2)
